Organism: Danio rerio
Source: Alliance of Genome Resources disease annotations
Evidence codes: IEA electronic annotation

Associated genes (3):
- hnrnph1 (heterogeneous nuclear ribonucleoprotein H1): implicated via orthology, IEA based on Hnrnpf (Mmu)
- hnrnph1l (heterogeneous nuclear ribonucleoprotein H1, like): implicated via orthology, IEA based on Hnrnpf (Mmu)
- slc5a2 (solute carrier family 5 member 2): implicated via orthology, IEA based on SLC5A2 (Hsa)

Further genes annotated to more specific terms (2):
- slc16a12a (solute carrier family 16 member 12a)
- slc16a12b (solute carrier family 16 member 12b)

Disease: renal glycosuria
A renal tubular transport disease characterized by decreased renal tubular resorption of glucose from the urine in the absence of hyperglycemia and other signs of tubular dysfunction.
Identifier: DOID:9432
Synonyms: GLYS; GLYS1; renal diabetes; renal glucosuria
Parent terms: is a renal tubular transport disease; is a Glycosuria
Child terms with annotated genes: cataract 47 (2); familial renal glucosuria (1)
